response to inorganic substance
Mus musculus, miEAA, miRPathDB GO Biological process mature

microRNAs (3):
- mmu-miR-142a-5p
- mmu-miR-1960
- mmu-miR-501-5p
